Organism: Caenorhabditis elegans
Source: WormBase development annotations

Genes expressed at this stage: WBPaper00040986 (56):
elt-6 tbx-8 pgp-3 sup-37 fkh-4 attf-4 nhr-23 ceh-21 unc-130 C50F7.5 pha-4 nhr-69 lin-39 nhr-25 cnd-1 egl-27 glp-1 ttx-3 dsl-1 ama-1 ceh-41 saeg-2 tps-2 R144.3 nhr-171
ceh-16 nhr-68 lin-26 pal-1 mnm-2 egl-5 gadr-1 sdz-28 dhhc-10 rad-54.L2 ges-1 die-1 F21D5.9 moe-3 ceh-43 eor-1 nhr-49 swsn-7 lsy-27 nfyb-1 cdc-5L C25D7.10 myrf-2 ceh-6 cep-1
rbm-26 madf-10 alr-1 mab-5 elt-1 zip-8

Life stage: 478 min post first-cleavage Ce
The time period encompassing the 478th minute post first cleavage at 20 Centigrade with respect to Sulston's lineage tree.
Identifier: WBls:0000589
Parent terms: is a occurrent; is a C. elegans life stage occurring during 2-fold embryo; part of 2-fold embryo Ce
